cyclin K-CDK13 complex
Canis lupus familiaris, Gene Ontology annotations

A protein complex consisting of cyclin Kand cyclin-dependent kinase 13 (CDK13). Cyclins are characterized by periodicity in protein abundance throughout the cell cycle. Cyclin-dependent kinases represent a family of serine/threonine protein kinases that become active upon binding to a cyclin regulatory partner.

Identifier: GO:0002945
Parent terms: is a cyclin-dependent protein kinase holoenzyme complex
Aspect: cellular component
Evidence codes: IEA electronic annotation

Genes annotated directly (2):
- CCNK (cyclin K): part of, IEA
- CDK13 (cyclin dependent kinase 13): part of, IEA
